ZBED3 (zinc finger BED-type containing 3)
Homo sapiens, ChEA3 tissue library, prostate

Content: genes co-expressed with the factor in samples of this tissue

Co-expressed genes (300):
FAM27D1, PGRMC2, C22orf46P, MYO6, ABC13-47488600E17.1, RNF187, PBRM1, SLC25A23, SLC46A1, SOX12, TOP1, SEPTIN3, VPS35L, LRFN1, CENPBD1P, LMLN, BRD3, FAM86EP, UBE2V1, ST7, NUDT16, ADGRL1, ZNF778, DNAJC30, CRACD,
GPER1, RPL14, CICP16, RP11-1305N21.3, ZNF3, UBE2D4, EPN3, SEC63, PPP2R2A, TADA2B, PIGX, ZNF883, RPL7L1, CCNI, JMJD8, HIP1, TAF15, ADM2, TMEM140, JAKMIP1, LRRC37A9P, PRR36, BP-2189O9.2, MIMS2, RP11-555K2.2,
ZBTB45, GABARAP, DDX46, SEZ6L2, APOOL, EIF2AK1, PIGM, SRSF8, MORC2, BAZ1B, PPP3CA, STRBP, MYRIP, UGT2B15, ZNF497, THTPA, U47924.6, CTCF, RP11-496H1.1, ZNF595, VPS52, FOXP3, PURA, ANKRD20A17P, SCAMP4,
OR7E14P, POLR3H, KCTD15, SMG7, PTPRR, SLC37A4, ANKRD18EP, CSAG3, HAUS5, MAZ, MED29, ALG12, NPRL3, VHL, MAP1B, NKX6-2, MPI, PLCB4, SNRNP48, TUBB4A, TNFSF13, FOXRED2, OLFM2, PABPC1, MDC1,
DIS3L, PTMA, KNOP1, GRINA, PCGF2, NUCLEOLIN, COG8, FRG1FP, RP11-1081M5.3, MRPS27, SRD5A3, GDF11, SYNE4, DNAJB12, SLC6A19, TMEM144, CSMD1, HSD17B1, SRP72, HOXC6, RP11-40A7.2, MRFAP1, TM7SF2, EEF2KMT, GATA2,
GASK1B, MAGEA10, SIL1, GSE1, RNF208, LRRN1, RPL13, MAPK3, OR7E38P, PPIG, STAG3L4, HSD11B2, SLC39A4, RAB13, MTERF4, HIRIP3, RBM15B, CDIPTOSP, NAA60, ATIC, GLYATL1, KCNN2, LARP1, UBE2E2, RTL10,
NBEAP3, MYLK4, FKBP4, ECH1, ATP6V1E2, ST13, SPECC1L-ADORA2A, EFHC2, SEPTIN11, RAB3A, CCDC34, CSPG5, APEH, COPS6, MATCAP1, NBPF7P, LIAT1, VKORC1L1, ANKRD16, H3-3A, BCLAF1, BRI3BP, FGFRL1, BCDIN3D, GGTA2P,
SVIP, SMDT1, RP11-744K17.8, CISD3, C14orf93, SULT1A1, ZNF415, CCDC25, IFT122, ST13P2, RPRD2, ATXN7L3B, F8A1, TPP1, RP11-848G14.2, RASA4CP, RTL8A, FRG1CP, RP11-555K2.1, RP11-497H16.7, THOC2, ABCA3, RBPJ, C20orf96, DENND1B,
PLBD2, LHX2, NREP, YWHAE, EPM2AIP1, TDG, SMC3, SEC62, SHTN1, TRPM2, NSA2, CYFIP2, TTC36, TKFC, SEMA6A, ABCC6P1, CHCHD5, DNASE2, SLC49A3, CAMK2B, ZNF718, POM121C, TMEM97, DCP1A, DBIL5P,
SLC50A1, KLHL23, ASNSP1, GTF2IP6, PECR, CD72, PARP1, NBR2, RMND5B, SPAAR, RPF2, GRK4, SLC38A7, RP11-98J23.2, FAM117A, CGREF1, ST3GAL1, PAK4, RP11-341D18.2, COX20, ZPLD1, RNPEPL1, HMGN5, DNAJC7, GGPS1,
PIGBOS1, SEPHS2, SMKR1, ITPK1, CTD-2369P2.12, PHKG1, GRK1, KMT5A, CHCHD10, RWDD4P2, RP1-152L7.5, LSMEM2, RSU1P2, SLC38A3, LPCAT3, ZNF689, MARCKSL1, SLC6A16, NDUFS6, PTMAP1, ZIC2, ERCC4, NUP210, SMARCD3, DUXAP9,
EFCC1, PHKG2, RSRC1, RPS26, DDC, ST13P15, MNS1, RAD50, HDAC2, CFAP99, SH2D7, RP11-350O14.18, LINC03041, AC009950.1, SPDYE7P, SLITRK3, WDR82, PTCD2, ZNF404, PHKB, RP11-356M20.2, AP3D1, XYLB, CMTM2, FAM86JP
